Organism: Homo sapiens
Source: Harmonizome dataset CCLE Cell Line Gene Mutation Profiles
Set type: cell line
Association: gene-cell line associations by mutation of gene in cell line
Measurement: gene mutation by hybrid capture sequencing

Genes (108):
- HNF1A (HNF1 homeobox A)
- GPC3 (glypican 3)
- DACH1 (dachshund family transcription factor 1)
- MMP2 (matrix metallopeptidase 2)
- CTNNA2 (catenin alpha 2)
- NCAM1 (neural cell adhesion molecule 1)
- ITPR2 (inositol 1,4,5-trisphosphate receptor type 2)
- PAK2 (p21 (RAC1) activated kinase 2)
- LGR5 (leucine rich repeat containing G protein-coupled receptor 5)
- LRP1B (LDL receptor related protein 1B)
- CHD9 (chromodomain helicase DNA binding protein 9)
- GUCY2C (guanylate cyclase 2C)
- MAP3K20 (mitogen-activated protein kinase kinase kinase 20)
- MPL (MPL proto-oncogene, thrombopoietin receptor)
- CREB3L2 (cAMP responsive element binding protein 3 like 2)
- NCOA3 (nuclear receptor coactivator 3)
- AURKC (aurora kinase C)
- DDR2 (discoidin domain receptor tyrosine kinase 2)
- MAP3K5 (mitogen-activated protein kinase kinase kinase 5)
- IL1RAP (interleukin 1 receptor accessory protein)
- PML (PML nuclear body scaffold)
- STAT5A (signal transducer and activator of transcription 5A)
- MAML3 (mastermind like transcriptional coactivator 3)
- NFIA (nuclear factor I A)
- HSP90B1 (heat shock protein 90 beta family member 1)
- LATS2 (large tumor suppressor kinase 2)
- EPHA8 (EPH receptor A8)
- NR1H2 (nuclear receptor subfamily 1 group H member 2)
- MAP4K4 (mitogen-activated protein kinase kinase kinase kinase 4)
- GUCY2F (guanylate cyclase 2F, retinal)
- BCL9 (BCL9 transcription coactivator)
- LAMA1 (laminin subunit alpha 1)
- CEP43 (centrosomal protein 43)
- ISG15 (ISG15 ubiquitin like modifier)
- ZMYM2 (zinc finger MYM-type containing 2)
- TEC (tec protein tyrosine kinase)
- ADGRG4 (adhesion G protein-coupled receptor G4)
- MYLK (myosin light chain kinase)
- ADAM17 (ADAM metallopeptidase domain 17)
- TLK1 (tousled like kinase 1)
- TRIP13 (thyroid hormone receptor interactor 13)
- PRKDC (protein kinase, DNA-activated, catalytic subunit)
- GCK (glucokinase)
- SLC6A8 (solute carrier family 6 member 8)
- TRIM33 (tripartite motif containing 33)
- STK31 (serine/threonine kinase 31)
- TRIM36 (tripartite motif containing 36)
- CDK19 (cyclin dependent kinase 19)
- VEGFC (vascular endothelial growth factor C)
- CACNB2 (calcium voltage-gated channel auxiliary subunit beta 2)
- ATP13A5 (ATPase 13A5)
- PLEKHA5 (pleckstrin homology domain containing A5)
- PRKCA (protein kinase C alpha)
- NEK3 (NIMA related kinase 3)
- FGFR3 (fibroblast growth factor receptor 3)
- MEF2A (myocyte enhancer factor 2A)
- PAX3 (paired box 3)
- PGR (progesterone receptor)
- ATR (ATR checkpoint kinase)
- FANCM (FA complementation group M)
- AKAP9 (A-kinase anchoring protein 9)
- DDR1 (discoidin domain receptor tyrosine kinase 1)
- INPP4B (inositol polyphosphate-4-phosphatase type II B)
- EXT1 (exostosin glycosyltransferase 1)
- IL1A (interleukin 1 alpha)
- AAK1 (AP2 associated kinase 1)
- EPHA6 (EPH receptor A6)
- NPAP1 (nuclear pore associated protein 1)
- OBSCN (obscurin, cytoskeletal calmodulin and titin-interacting RhoGEF)
- MYCL (MYCL proto-oncogene, bHLH transcription factor)
- CDK11B (cyclin dependent kinase 11B)
- NOTCH3 (notch receptor 3)
- FN1 (fibronectin 1)
- ADAM22 (ADAM metallopeptidase domain 22)
- SEPTIN5 (septin 5)
- RAD21 (RAD21 cohesin complex component)
- TMEM123 (transmembrane protein 123)
- PTPRD (protein tyrosine phosphatase receptor type D)
- SORL1 (sortilin related receptor 1)
- SNX19 (sorting nexin 19)
- ERN1 (endoplasmic reticulum to nucleus signaling 1)
- RECQL4 (RecQ like helicase 4)
- LATS1 (large tumor suppressor kinase 1)
- FLI1 (Fli-1 proto-oncogene, ETS transcription factor)
- PIK3C2A (phosphatidylinositol-4-phosphate 3-kinase catalytic subunit type 2 alpha)
- MLLT3 (MLLT3 super elongation complex subunit)
- ZNF423 (zinc finger protein 423)
- GRIA3 (glutamate ionotropic receptor AMPA type subunit 3)
- PTCH1 (patched 1)
- CYLD (CYLD lysine 63 deubiquitinase)
- NPR1 (natriuretic peptide receptor 1)
- NIN (ninein)
- ALS2 (alsin Rho guanine nucleotide exchange factor ALS2)
- TP63 (tumor protein p63)
- ADAM28 (ADAM metallopeptidase domain 28)
- PRAG1 (PEAK1 related, kinase-activating pseudokinase 1)
- HERC2 (HECT and RLD domain containing E3 ubiquitin protein ligase 2)
- KLK7 (kallikrein related peptidase 7)
- NPAT (nuclear protein, coactivator of histone transcription)
- SPEG (striated muscle enriched protein kinase)
- WNK2 (WNK lysine deficient protein kinase 2)
- MAP2K5 (mitogen-activated protein kinase kinase 5)
- TTN (titin)
- DIP2C (DIP2 acetate--CoA ligase C (putative))
- NFKB1 (nuclear factor kappa B subunit 1)
- ILK (integrin linked kinase)
- TRIM67 (tripartite motif containing 67)
- ALPK2 (alpha kinase 2)

Set: KMS11
KMS-11 cell line was derived from four patients with multiple myeloma. These cells represent a later stage of B-cell differentiation, and shows characteristics of plasma cells by secreting surface kappa chain immunoglobulins. (Experimental Factor Ontology, EFO_0005694)
